# Elevated expression in Cholangiocytes (cell type)

Organism: Homo sapiens
Source: Human Protein Atlas

Genes (204):
- A1CF: (cell type enhanced, 254.2 nCPM)
- ABCC3: (cell type enhanced, 415.9 nCPM)
- ACAA2: (cell type enhanced, 248.6 nCPM)
- ACE2: (cell type enhanced, 29.6 nCPM)
- ADRA2A: (cell type enhanced, 42.0 nCPM)
- AGMO: (cell type enhanced, 117.3 nCPM)
- AGT: (group enriched, 1049.7 nCPM)
- AJAP1: (cell type enhanced, 37.3 nCPM)
- AKAP7: (cell type enhanced, 245.4 nCPM)
- AKR1B10: (cell type enhanced, 145.7 nCPM)
- AKR1C1: (cell type enhanced, 337.7 nCPM)
- AKR1C3: (cell type enhanced, 290.7 nCPM)
- ALDH1B1: (cell type enhanced, 93.1 nCPM)
- ALKAL1: (cell type enhanced, 15.7 nCPM)
- ALKAL2: (cell type enhanced, 142.5 nCPM)
- AMACR: (cell type enhanced, 9.9 nCPM)
- ANXA13: (cell type enhanced, 160.6 nCPM)
- ANXA4: (cell type enhanced, 3206.1 nCPM)
- AQP1: (cell type enhanced, 372.7 nCPM)
- ARRDC2: (cell type enhanced, 67.1 nCPM)
- ARSL: (cell type enhanced, 35.1 nCPM)
- ART4: (cell type enhanced, 23.6 nCPM)
- ASMT: (cell type enhanced, 2.0 nCPM)
- B3GNT3 (UDP-GlcNAc:betaGal beta-1,3-N-acetylglucosaminyltransferase 3): (cell type enhanced, 62.9 nCPM)
- B3GNT7: (cell type enhanced, 74.4 nCPM)
- BEX5: (cell type enhanced, 129.5 nCPM)
- BICC1: (cell type enhanced, 1483.0 nCPM)
- C17orf114: (cell type enhanced, 10.0 nCPM)
- C2orf72: (cell type enhanced, 53.4 nCPM)
- C3: (cell type enhanced, 820.3 nCPM)
- C6: (cell type enhanced, 334.6 nCPM)
- CA9: (cell type enhanced, 54.5 nCPM)
- CALML4: (cell type enhanced, 6.6 nCPM)
- CCDC141: (cell type enhanced, 147.1 nCPM)
- CCDC198: (cell type enhanced, 122.1 nCPM)
- CDC42EP1: (cell type enhanced, 147.6 nCPM)
- CDH6: (cell type enhanced, 101.7 nCPM)
- CEBPA: (cell type enhanced, 70.1 nCPM)
- CFB: (cell type enhanced, 3.3 nCPM)
- CFI: (cell type enhanced, 15.7 nCPM)
- CHST4: (cell type enriched, 268.5 nCPM)
- CITED4: (cell type enhanced, 321.5 nCPM)
- CLCF1: (cell type enhanced, 35.5 nCPM)
- CLDN10: (cell type enhanced, 321.7 nCPM)
- CLDN9: (cell type enhanced, 17.7 nCPM)
- CLEC4M: (cell type enhanced, 3.9 nCPM)
- COL27A1 (collagen type XXVII alpha 1 chain): (cell type enhanced, 127.9 nCPM)
- CRIP3: (cell type enhanced, 5.9 nCPM)
- CTSH: (cell type enhanced, 369.5 nCPM)
- CTXND1: (cell type enhanced, 48.6 nCPM)
- CXCL1: (cell type enhanced, 448.0 nCPM)
- CXCL6: (cell type enhanced, 329.3 nCPM)
- CXCL9: (cell type enhanced, 29.5 nCPM)
- CYP27B1 (cytochrome P450 family 27 subfamily B member 1): (cell type enhanced, 3.9 nCPM)
- CYP3A5: (cell type enhanced, 647.1 nCPM)
- CYP3A7: (cell type enriched, 5.9 nCPM)
- CYP3A7-CYP3A51P: (group enriched, 12.5 nCPM)
- CYP4F11: (cell type enhanced, 17.3 nCPM)
- CYS1: (cell type enhanced, 46.5 nCPM)
- DBNDD1: (cell type enhanced, 31.5 nCPM)
- DEFB1: (cell type enhanced, 1195.2 nCPM)
- DNAJC22: (cell type enhanced, 57.9 nCPM)
- EEPD1: (cell type enhanced, 332.0 nCPM)
- ENSG00000173366: (cell type enhanced, 2.0 nCPM)
- ENSG00000249967: (cell type enhanced, 21.0 nCPM)
- ENSG00000273155: (cell type enhanced, 2.0 nCPM)
- EPHB6: (cell type enhanced, 38.7 nCPM)
- ERICH5: (cell type enhanced, 108.7 nCPM)
- ETV4 (ETS variant transcription factor 4): (cell type enhanced, 33.4 nCPM)
- EXOC3L4: (cell type enhanced, 26.9 nCPM)
- F11: (cell type enhanced, 11.9 nCPM)
- F5: (cell type enhanced, 72.0 nCPM)
- FAM171A1 (family with sequence similarity 171 member A1): (cell type enhanced, 282.4 nCPM)
- FAM86B1: (cell type enhanced, 2.0 nCPM)
- FGF19: (group enriched, 17.5 nCPM)
- FGF21: (group enriched, 2.0 nCPM)
- FGF8: (cell type enhanced, 1.3 nCPM)
- FGFR2: (cell type enhanced, 631.0 nCPM)
- FGFR3: (cell type enhanced, 105.9 nCPM)
- FGFR4: (cell type enhanced, 96.0 nCPM)
- FGGY: (cell type enhanced, 495.6 nCPM)
- FMO5: (cell type enhanced, 220.6 nCPM)
- FOXA2: (cell type enhanced, 51.3 nCPM)
- FOXD4L1: (cell type enhanced, 2.0 nCPM)
- FTCD: (cell type enhanced, 140.8 nCPM)
- FXYD2: (group enriched, 1856.7 nCPM)
- FZD1 (frizzled class receptor 1): (cell type enhanced, 52.4 nCPM)
- GAL3ST1: (cell type enhanced, 21.8 nCPM)
- GC: (cell type enhanced, 1567.9 nCPM)
- GJB1: (cell type enhanced, 111.9 nCPM)
- GOLGA7B (golgin A7 family member B): (cell type enhanced, 19.0 nCPM)
- GOLT1A: (cell type enhanced, 47.2 nCPM)
- GSTA1: (cell type enhanced, 368.9 nCPM)
- GSTA2: (cell type enhanced, 174.4 nCPM)
- HABP2: (cell type enhanced, 119.7 nCPM)
- HGD: (cell type enhanced, 99.7 nCPM)
- HHEX: (cell type enhanced, 144.8 nCPM)
- HNF4G: (cell type enhanced, 210.7 nCPM)
- HOMER2: (cell type enhanced, 341.3 nCPM)
- HSD17B2: (cell type enhanced, 262.7 nCPM)
- HSD3B7 (hydroxy-delta-5-steroid dehydrogenase, 3 beta- and steroid delta-isomerase 7): (cell type enhanced, 26.9 nCPM)
- HTR1D: (cell type enhanced, 4.0 nCPM)
- IGFBPL1 (insulin like growth factor binding protein like 1): (cell type enhanced, 8.6 nCPM)
- IGSF23 (immunoglobulin superfamily member 23): (cell type enhanced, 11.8 nCPM)
- IL15RA (interleukin 15 receptor subunit alpha): (cell type enhanced, 63.3 nCPM)
- IL17C: (cell type enhanced, 4.0 nCPM)
- ISY1-RAB43 (ISY1-RAB43 readthrough): (cell type enhanced, 3.9 nCPM)
- KCNK5 (potassium two pore domain channel subfamily K member 5): (cell type enhanced, 66.8 nCPM)
- KCNS1: (cell type enhanced, 6.7 nCPM)
- KIF12: (cell type enhanced, 115.3 nCPM)
- KRT222: (cell type enhanced, 1.3 nCPM)
- LGALS2: (cell type enhanced, 577.7 nCPM)
- LOC114841035: (cell type enhanced, 3.3 nCPM)
- LRRC75B: (cell type enhanced, 35.6 nCPM)
- MAB21L2: (cell type enhanced, 21.2 nCPM)
- MASP1: (cell type enhanced, 40.1 nCPM)
- MBOAT4: (group enriched, 35.3 nCPM)
- MLXIPL: (cell type enhanced, 99.1 nCPM)
- MMP15: (cell type enhanced, 59.9 nCPM)
- MRPS24: (cell type enhanced, 9.2 nCPM)
- MYRF: (cell type enhanced, 63.2 nCPM)
- NEURL3: (cell type enhanced, 21.0 nCPM)
- NOP9 (NOP9 nucleolar protein): (cell type enhanced, 3.9 nCPM)
- NOTCH2NLR: (cell type enhanced, 2.0 nCPM)
- NOX3: (cell type enhanced, 2.0 nCPM)
- NPBWR1: (cell type enhanced, 2.0 nCPM)
- NPC1L1 (NPC1 like intracellular cholesterol transporter 1): (cell type enhanced, 11.2 nCPM)
- NR0B2: (cell type enhanced, 104.9 nCPM)
- NR1H4: (cell type enhanced, 212.2 nCPM)
- NR5A2: (cell type enhanced, 288.7 nCPM)
- ONECUT1: (cell type enhanced, 278.1 nCPM)
- ONECUT2: (cell type enhanced, 165.4 nCPM)
- OR4E2: (group enriched, 2.0 nCPM)
- PAH: (cell type enhanced, 264.0 nCPM)
- PCDHA12 (protocadherin alpha 12): (cell type enhanced, 2.0 nCPM)
- PDX1: (cell type enhanced, 17.2 nCPM)
- PDZK1: (cell type enhanced, 84.8 nCPM)
- PDZK1IP1: (cell type enhanced, 236.5 nCPM)
- PGCKA1: (cell type enhanced, 325.2 nCPM)
- PHGDH: (cell type enhanced, 182.6 nCPM)
- PIK3C2G: (cell type enhanced, 266.6 nCPM)
- PKHD1: (cell type enhanced, 991.3 nCPM)
- PLLP (plasmolipin): (cell type enhanced, 173.2 nCPM)
- PLPP2: (cell type enhanced, 219.1 nCPM)
- POU2AF3: (cell type enhanced, 31.0 nCPM)
- PPAN-P2RY11: (cell type enhanced, 2.0 nCPM)
- PPP1R16A: (cell type enhanced, 178.7 nCPM)
- PRR15L (proline rich 15 like): (cell type enhanced, 78.7 nCPM)
- PRSS22: (cell type enhanced, 17.8 nCPM)
- PTPRH: (cell type enhanced, 28.0 nCPM)
- PWWP3B: (cell type enhanced, 52.4 nCPM)
- RAB17: (cell type enhanced, 81.0 nCPM)
- RGS3: (cell type enhanced, 101.8 nCPM)
- RNF5: (cell type enhanced, 5.9 nCPM)
- RTL4: (cell type enhanced, 15.7 nCPM)
- SCTR: (cell type enhanced, 45.9 nCPM)
- SEC14L4: (cell type enhanced, 15.7 nCPM)
- SEMA3E: (cell type enhanced, 111.0 nCPM)
- SERPINA1: (cell type enhanced, 2130.3 nCPM)
- SERPINA4 (serpin family A member 4): (cell type enhanced, 11.8 nCPM)
- SERPINA5: (cell type enhanced, 16.4 nCPM)
- SERPINA6: (cell type enhanced, 47.4 nCPM)
- SERPING1: (cell type enhanced, 594.4 nCPM)
- SFRP5: (cell type enhanced, 307.0 nCPM)
- SH2D1A (SH2 domain containing 1A): (cell type enhanced, 2.0 nCPM)
- SH3YL1: (cell type enhanced, 437.9 nCPM)
- SHH: (cell type enhanced, 14.6 nCPM)
- SHOX: (cell type enhanced, 2.0 nCPM)
- SLC17A4: (cell type enhanced, 169.5 nCPM)
- SLC2A2 (solute carrier family 2 member 2): (cell type enhanced, 141.1 nCPM)
- SLC35F6: (cell type enhanced, 1.3 nCPM)
- SLC38A3: (cell type enhanced, 21.6 nCPM)
- SLC43A1: (cell type enhanced, 46.0 nCPM)
- SOST: (cell type enhanced, 2.0 nCPM)
- SPDYE2: (cell type enhanced, 126.4 nCPM)
- SPDYE2B: (cell type enhanced, 5.3 nCPM)
- SPDYE6: (cell type enhanced, 9.8 nCPM)
- SPHK1: (cell type enhanced, 60.9 nCPM)
- SULT1C4: (cell type enhanced, 69.1 nCPM)
- SYT8: (cell type enhanced, 47.8 nCPM)
- TBL1Y: (cell type enhanced, 37.3 nCPM)
- TESC: (cell type enhanced, 220.4 nCPM)
- TGIF2-RAB5IF: (cell type enhanced, 15.7 nCPM)
- TM4SF4: (cell type enhanced, 2006.8 nCPM)
- TMEM139 (transmembrane protein 139): (cell type enhanced, 24.3 nCPM)
- TMEM171 (transmembrane protein 171): (cell type enhanced, 37.5 nCPM)
- TMEM276: (cell type enhanced, 3.9 nCPM)
- TMEM86B: (cell type enhanced, 28.3 nCPM)
- TMEM97: (cell type enhanced, 132.5 nCPM)
- TMPRSS3: (cell type enhanced, 25.9 nCPM)
- TRIB3: (cell type enhanced, 23.6 nCPM)
- TRIM15: (cell type enhanced, 2.0 nCPM)
- TTPA: (cell type enhanced, 29.5 nCPM)
- UBD: (cell type enhanced, 2.0 nCPM)
- UGT2B15: (cell type enhanced, 57.9 nCPM)
- UGT2B28 (UDP glucuronosyltransferase family 2 member B28): (group enriched, 10.8 nCPM)
- UNC5CL (unc-5 family C-terminal like): (cell type enhanced, 26.4 nCPM)
- URGCP-MRPS24 (URGCP-MRPS24 readthrough): (cell type enhanced, 3.9 nCPM)
- USP39: (cell type enhanced, 346.5 nCPM)
- VKORC1: (cell type enhanced, 2.0 nCPM)
- VSTM2L: (cell type enhanced, 54.1 nCPM)
- VTN (vitronectin): (group enriched, 898.8 nCPM)
- ZNF19 (zinc finger protein 19): (cell type enhanced, 64.3 nCPM)
- ZNF660: (cell type enhanced, 2.0 nCPM)
